# Nerve (id:453)

Organism: Homo sapiens
Source: Enrichr library HuBMAP ASCT plus B augmented w RNAseq Coexpression
Set type: marker genes of a cell type
Resource: https://hubmapconsortium.github.io/ccf-asct-reporter/

Genes (100):
- ADAM23 (ADAM metallopeptidase domain 23)
- ADCYAP1R1 (ADCYAP receptor type I)
- ADGRA1 (adhesion G protein-coupled receptor A1)
- ADGRB3 (adhesion G protein-coupled receptor B3)
- AMPH (amphiphysin)
- ANK2 (ankyrin 2)
- ASTN1 (astrotactin 1)
- ASXL3 (ASXL transcriptional regulator 3)
- ATRNL1 (attractin like 1)
- BAALC (BAALC binder of MAP3K1 and KLF4)
- BRINP1 (BMP/retinoic acid inducible neural specific 1)
- C11orf87 (chromosome 11 open reading frame 87)
- C14orf132 (chromosome 14 open reading frame 132)
- CACNA2D1 (calcium voltage-gated channel auxiliary subunit alpha2delta 1)
- CACNG7 (calcium voltage-gated channel auxiliary subunit gamma 7)
- CDH2 (cadherin 2)
- CHN1 (chimerin 1)
- CLIP3 (CAP-Gly domain containing linker protein 3)
- CLVS2 (clavesin 2)
- CNRIP1 (cannabinoid receptor interacting protein 1)
- CNTFR (ciliary neurotrophic factor receptor)
- CORO2B (coronin 2B)
- CRMP1 (collapsin response mediator protein 1)
- CSRNP3 (cysteine and serine rich nuclear protein 3)
- DCLK1 (doublecortin like kinase 1)
- DCLK2 (doublecortin like kinase 2)
- DOK5 (docking protein 5)
- DPYSL3 (dihydropyrimidinase like 3)
- DPYSL4 (dihydropyrimidinase like 4)
- DUSP26 (dual specificity phosphatase 26)
- DZIP1 (DAZ interacting zinc finger protein 1)
- ELAVL3 (ELAV like RNA binding protein 3)
- FAM131B (family with sequence similarity 131 member B)
- FAT3 (FAT atypical cadherin 3)
- FMN2 (formin 2)
- GAL3ST3 (galactose-3-O-sulfotransferase 3)
- GAP43 (growth associated protein 43)
- GRIA2 (glutamate ionotropic receptor AMPA type subunit 2)
- INA (internexin neuronal intermediate filament protein alpha)
- KCNC1 (potassium voltage-gated channel subfamily C member 1)
- KCNIP1 (potassium voltage-gated channel interacting protein 1)
- KCTD16 (potassium channel tetramerization domain containing 16)
- KIAA0408 (KIAA0408)
- KIF1A (kinesin family member 1A)
- LRCH2 (leucine rich repeats and calponin homology domain containing 2)
- MAGED4B (MAGE family member D4B)
- MAGEL2 (MAGE family member L2)
- MAP1B (microtubule associated protein 1B)
- MAP6 (microtubule associated protein 6)
- MEGF10 (multiple EGF like domains 10)
- NACAD (NAC alpha domain containing)
- NAP1L3 (nucleosome assembly protein 1 like 3)
- NCAM1 (neural cell adhesion molecule 1)
- NCAN (neurocan)
- NDRG4 (NDRG family member 4)
- NEFL (neurofilament light chain)
- NEFM (neurofilament medium chain)
- NLGN1 (neuroligin 1)
- NOVA1 (NOVA alternative splicing regulator 1)
- NPTX2 (neuronal pentraxin 2)
- NTM (neurotrimin)
- NUDT10 (nudix hydrolase 10)
- OPCML (opioid binding protein/cell adhesion molecule like)
- PCDHGC4 (protocadherin gamma subfamily C, 4)
- PLPPR4 (phospholipid phosphatase related 4)
- PLPPR5 (phospholipid phosphatase related 5)
- PTN (pleiotrophin)
- PTPRD (protein tyrosine phosphatase receptor type D)
- PURG (purine rich element binding protein G)
- RBFOX1 (RNA binding fox-1 homolog 1)
- REEP2 (receptor accessory protein 2)
- RUNX1T1 (RUNX1 partner transcriptional co-repressor 1)
- SEMA5B (semaphorin 5B)
- SLC22A17 (solute carrier family 22 member 17)
- SLC35F1 (solute carrier family 35 member F1)
- SNAP25 (synaptosome associated protein 25)
- SNAP91 (synaptosome associated protein 91)
- ST8SIA2 (ST8 alpha-N-acetyl-neuraminide alpha-2,8-sialyltransferase 2)
- STMN2 (stathmin 2)
- SULT4A1 (sulfotransferase family 4A member 1)
- SV2A (synaptic vesicle glycoprotein 2A)
- SYNDIG1 (synapse differentiation inducing 1)
- TAGLN3 (transgelin 3)
- TCEAL2 (transcription elongation factor A like 2)
- TCEAL5 (transcription elongation factor A like 5)
- TCEAL7 (transcription elongation factor A like 7)
- TMEM151B (transmembrane protein 151B)
- TMEM179 (transmembrane protein 179)
- TMEM200C (transmembrane protein 200C)
- TMEM35A (transmembrane protein 35A)
- TMEM59L (transmembrane protein 59 like)
- TRO (trophinin)
- TUB (TUB bipartite transcription factor)
- TUBB2B (tubulin beta 2B class IIb)
- UBE2QL1 (ubiquitin conjugating enzyme E2 QL1)
- UCHL1 (ubiquitin C-terminal hydrolase L1)
- VAT1L (vesicle amine transport 1 like)
- ZDHHC22 (zDHHC palmitoyltransferase 22)
- ZNF423 (zinc finger protein 423)
- ZNF536 (zinc finger protein 536)
